Organism: Homo sapiens
Source: ChEA3 tissue library, prostate
Content: genes co-expressed with the factor in samples of this tissue

Co-expressed genes (300):
ZNF253, CLCN3, ZFP30, ZNF542P, APH1B, IGIP, PCDHB14, LUZP2, ZNF772, POLI, ZNF682, ZNF606, ZNF528, ZNF181, ZNF260, ATP11B, BCKDHB, FNBP1L, WDR5B, SCARB2, ZNF320, ZNF737, ZNF880, GUCY1A1, MIA3,
ZNF43, COX18, USP9Y, ZNF91, ZNF429, TP53INP1, RWDD2A, MYO6, H3C6, EPM2AIP1, NAALADL2, SVIP, ZMYM4, STEAP2, PCMTD1, GRAMD1C, ZNF568, GASK1B, ZNF680, AGO1, KRABD2, NSUN3, RAB11A, SNAPC3, ZNF776,
RAB33B, ZNF677, ATP7A, PCBD2, RPL14P1, RP11-255H23.2, ZBTB44, PLA2G12A, ZNF254, ZNF780B, CDK19, SESN1, CCDC186, ARFGEF3, PLCB4, PTGR2, GCFC2, ST13, ARB2A, TMEM144, GNL3, ZNF84, ZNF559, PDCD4, SPATA7,
ZNF229, TTC21B, MED23, ZNF491, MTRNR2L3, SLC25A30, SETD7, CELA3A, ZNF627, ZNF518B, METTL14, CCDC110, ZNF790, ZNF844, ZNF708, ATP6AP1L, SLC30A9, STX17, TRNT1, SLX4IP, ZNF33B, SLC30A4, TCEANC, RAB6C, ACVR2B,
ZNF780A, ZNF433, FBXO25, ZFP28, OCLN, SEC22C, ZNF614, RMND5A, RETREG1, PAIP2B, TBC1D9, PCDHB5, TMEM33, ZNF616, SCRN3, SECISBP2L, TXNDC16, EPB41L4B, ZNF570, ZNF736, HDHD2, BMPR2, RIMS1, ZNF786, DTWD2,
ZNF525, ZNF195, ATOSA, EPS15, PPM1K, DSEL, CCNG2, MIMS2, ZNF717, ZSCAN2, SLC35A3, CYFIP2, SERF1A, ZNF613, RP4-575N6.2, SNX25, MIGA1, LRBA, ZNF582, ARHGDIG, CBR4, SEPSECS, ZNF573, PCDHGA1, OMA1,
CCT6B, ZNF189, ZNF654, ENAM, CTD-2542C24.2, RP11-1275J23.3, RP11-497H16.8, ZNF799, CASD1, RBM41, TRDMT1, CDC42SE2, CMTM4, SENP7, GDAP2, SYNJ2BP, MYRIP, USP46, FZD3, ZDHHC21, ETFDH, KDM5B, ZFP14, ZNF583, DPY19L3,
UFL1, KCTD18, USF3, ZFYVE16, RPL23AP7, UPRT, SLC35E2B, MAP7, THUMPD1, ZNF813, ZNF197, GPR63, DDI2, ZNF470, MARVELD2, STX19, TRAPPC11, GPR160, DENND1B, PPM1H, TTC3, TMEM170B, ZNF322, HNRNPA3P6, ZSCAN23,
ACOX1, COX20P1, PCDHB3, TPK1, NCAM2, HSD17B4, IPO5P1, SCAI, AC009237.8, AMD1, ZNF615, ZNF321P, RP11-305B6.1, NT5DC1, RPL12P17, ZNF415, DDX6, SETDB2, TXNDC15, KLHL23, MBTD1, ZNF124, ZNF100, CSMD1, ZBTB37,
MTERF4, BDP1, MINDY3, FOXO3, CH17-64J14.4, ZNF426, SESN3, TBL1XR1, ZIK1, CAPN7, SLC35A5, ZNF480, PPP3CA, DSC2, CAB39L, ALDH6A1, CTD-2192J16.17, PDE10A, CRBN, KMT5B, EIF4A2, JMY, GUSBP9, FBXL4, RP11-809N15.3,
ZNF543, AK9, APPBP2, RP11-386M24.4, PIGP, NEK1, JAK2, VN1R1, MOAP1, C1orf21, TAS2R4, FOXA1, CCNI, SGMS1, RAB30, POU5F1B, TRIM33, PRMT9, PCDH11Y, ETFBKMT, USP47, TCAIM, TTLL7, CELA3B, RANBP2,
SENP6, TDRD1, CARF, THRB, ULK2, DCAF16, BP-21264C1.1, GABRB3, SHTN1, RPL13AP25, SMIM8, PCDHB15, MMP16, CAPN11, PDGFRL, NCOA1, KCNN2, ZZZ3, ZNF148, MEAF6, DEPDC4, TCAF1, TTC19, IYD, FIG4

Transcription factor: ZNF610 (zinc finger protein 610)
